Gene set: GOBP_MAST_CELL_ACTIVATION_INVOLVED_IN_IMMUNE_RESPONSE
Species: Mus musculus
Database: MSigDB 2026.2.Mm, GO biological process
Description: mast cell activation involved in immune response
Exact source: GO:0002279

Members (60):
- Adora2b (adenosine A2b receptor)
- Adora3 (adenosine A3 receptor)
- Btk (Bruton agammaglobulinemia tyrosine kinase)
- Cbl (Cbl proto-oncogene)
- Cd300a (CD300A molecule)
- Cd84 (CD84 antigen)
- Chga (chromogranin A)
- Clnk (cytokine-dependent hematopoietic cell linker)
- Crhr1 (corticotropin releasing hormone receptor 1)
- D6Wsu163e
- Enpp3 (ectonucleotide pyrophosphatase/phosphodiesterase 3)
- Fcer1a (Fc receptor, IgE, high affinity I, alpha polypeptide)
- Fcer1g (Fc receptor, IgE, high affinity I, gamma polypeptide)
- Fer (FER tyrosine kinase)
- Fes (Fes proto-oncogene, tyrosine kinase)
- Fgr (FGR proto-oncogene, Src family tyrosine kinase)
- Foxf1 (forkhead box F1)
- Gab2 (growth factor receptor bound protein 2-associated protein 2)
- Gata1 (GATA binding protein 1)
- Gata2 (GATA binding protein 2)
- Gnai1 (G protein subunit alpha i1)
- Gnaq (guanine nucleotide binding protein, alpha q polypeptide)
- Gpr15lg (G protein coupled receptor 15 ligand)
- Grp (gastrin releasing peptide)
- Hmox1 (heme oxygenase 1)
- Ighe (Immunoglobulin heavy constant epsilon)
- Ighm (immunoglobulin heavy constant mu)
- Il13 (interleukin 13)
- Il13ra2 (interleukin 13 receptor, alpha 2)
- Il4 (interleukin 4)
- Il4ra (interleukin 4 receptor, alpha)
- Kit (Kit proto-oncogene receptor tyrosine kinase)
- Lilrb4a (leukocyte immunoglobulin-like receptor, subfamily B, member 4A)
- Lyn (Lyn proto-oncogene, Src family tyrosine kinase)
- Milr1 (mast cell immunoglobulin like receptor 1)
- Mrgprb1 (MAS-related GPR, member B1)
- Mrgprb2 (MAS-related GPR, member B2)
- Mrgprx2 (MAS-related GPR, member X2)
- Ms4a2 (membrane-spanning 4-domains, subfamily A, member 2)
- Nr4a3 (nuclear receptor subfamily 4, group A, member 3)
- Pdpk1 (3-phosphoinositide dependent protein kinase 1)
- Pla2g3 (phospholipase A2, group III)
- Pld2 (phospholipase D2)
- Ptpn6 (protein tyrosine phosphatase, non-receptor type 6)
- Rab44 (RAB44, member RAS oncogene family)
- Rabgef1 (RAB guanine nucleotide exchange factor (GEF) 1)
- Rac2 (Rac family small GTPase 2)
- Rasgrp1 (RAS guanyl releasing protein 1)
- Scn11a (sodium channel, voltage-gated, type XI, alpha)
- Slc18a2 (solute carrier family 18 (vesicular monoamine), member 2)
- Snap23 (synaptosomal-associated protein 23)
- Snx4 (sorting nexin 4)
- Sphk2 (sphingosine kinase 2)
- Stxbp1 (syntaxin binding protein 1)
- Stxbp2 (syntaxin binding protein 2)
- Syk (spleen tyrosine kinase)
- Tac1 (tachykinin 1)
- Unc13d (unc-13 homolog D)
- Vamp8 (vesicle-associated membrane protein 8)
- Ywhaz (tyrosine 3-monooxygenase/tryptophan 5-monooxygenase activation protein, zeta polypeptide)
